Organism: Homo sapiens
Source: DisGeNET, all sources
Class: Experimental Model of Disease

Score 0.3 or more (9):
- MOG (myelin oligodendrocyte glycoprotein)
- CBLB (Cbl proto-oncogene B)
- EPO (erythropoietin)
- FOXO3 (forkhead box O3)
- MBP (myelin basic protein)
- NFE2L2 (NFE2 like bZIP transcription factor 2)
- PLP1 (proteolipid protein 1)
- PPARA (peroxisome proliferator activated receptor alpha)
- SIRT1 (sirtuin 1)

Score 0.1 to 0.3 (88):
A2M, AIF1, ANXA1, APOE, AQP4, RHOA, BDNF, C3, C6, CACNA1B, CASP3, CASP8, CASP9, CAV3, CD4, CD28, CD80, CD86, ENTPD1, CTSC, CCR1, CCR5, CNP, CPB2, CSPG4,
CX3CR1, DAB2, FGF2, CXCR3, HLA-DQA1, HLA-DQB1, HMGCR, IL2RA, IL4, IL6, IL10, IL10RA, IL12B, IL16, IL17A, IL18, ITGA4, JAK3, LTA, MAPT, MDK, CIITA, MMP2, MMP7, MMP9,
NEFL, NGF, NGFR, NTRK1, PDGFB, PDGFRA, PDGFRB, PTGS1, PTGS2, PTN, CCL1, CCL2, CCL3, CCL5, CCL11, CX3CL1, SHH, SLPI, SNCB, STAT4, ADAM17, TGFB1, TGFB2, TIMP3, TLR2,
TLR4, TNF, VCAM1, VEGFA, IL18R1, QKI, AKAP12, RANGRF, IL22, GHRL, IL21, HAVCR2, CCR2

Disease: Experimental Autoimmune Encephalomyelitis
UMLS: C0014072
